Organism: Mus musculus
Source: miEAA, miRBase Seed family mature

microRNAs (1):
mmu-miR-669o-5p

microRNA set: AGUUGUG
